Delta-like protein 4 (DLL4)
Therapeutic Target Database, clinical trial target

Gene: DLL4
Synonyms: UNQ1895/PRO4341; Drosophila Delta homolog 4; Deltalike protein 4; Delta4
Function: Activates NOTCH1 and NOTCH4. Involved in angiogenesis; negatively regulates endothelial cell proliferation and migration and angiogenic sprouting. Essential for retinal progenitor proliferation. Required for suppressing rod fates in late retinal progenitors as well as for proper generation of other retinal cell types. During spinal cord neurogenesis, inhibits V2a interneuron fate. Involved in the Notch signaling pathway as Notch ligand.

Drugs by highest clinical status
Phase 2: Dilpacimab
Phase 1: REGN-421; OMP-21M18 (modulator); Navicixizumab; ABT-165 (inhibitor); NOV1501
